Organism: Homo sapiens
Source: Harmonizome dataset DisGeNET Gene-Phenotype Associations
Set type: phenotype
Association: gene-phenotype associations curated from genetic association studies
Measurement: genetic association by data aggregation from genome-wide association and other genetic association studies

Genes (18):
- ATF7IP (activating transcription factor 7 interacting protein)
- BUB1B (BUB1 mitotic checkpoint serine/threonine kinase B)
- CD9 (CD9 molecule)
- DMRT1 (doublesex and mab-3 related transcription factor 1)
- DPPA3 (developmental pluripotency associated 3)
- ERCC1 (ERCC excision repair 1, endonuclease non-catalytic subunit)
- ERCC4 (ERCC excision repair 4, endonuclease catalytic subunit)
- GDF3 (growth differentiation factor 3)
- IGF2 (insulin like growth factor 2)
- IL2 (interleukin 2)
- KITLG (KIT ligand)
- NANOG (Nanog homeobox)
- PHC1 (polyhomeotic homolog 1)
- POU5F1 (POU class 5 homeobox 1)
- SCNN1A (sodium channel epithelial 1 subunit alpha)
- SLC2A3 (solute carrier family 2 member 3)
- TP53 (tumor protein p53)
- TRIP13 (thyroid hormone receptor interactor 13)

Gene set: Cancer, Embryonal
Link: https://www.disgenet.org/browser/0/1/0/C0751364
